GO term: diamine N-acetyltransferase activity
Species: Mus musculus
Database: Gene Ontology annotations
Description: Catalysis of the reaction: an alkane-alpha,omega-diamine + acetyl-CoA = an N-acetylalkane-alpha,omega-diamine + CoA + H+.
Identifier: GO:0004145
Synonyms: diamine acetyltransferase activity
Parent terms: is a N-acetyltransferase activity
Aspect: molecular function
Evidence codes: EXP inferred from experiment; IBA biological aspect of ancestor; IEA electronic annotation; ISA sequence alignment; ISO sequence orthology; ISS sequence or structural similarity

Genes annotated directly (4):
- Kat2b (K(lysine) acetyltransferase 2B): enables, IEA
- Sat1 (spermidine/spermine N1-acetyl transferase 1): enables, EXP PMID:18690703; IEA; ISS; IBA; 1 more
- Sat2 (spermidine/spermine N1-acetyl transferase 2): enables, ISS; ISO; ISA PMID:12803540
- Satl1 (spermidine/spermine N1-acetyl transferase-like 1): enables, IBA; IEA

Shown not to apply (1):
- Sat2 : enables, ISS
